Organism: Caenorhabditis elegans
Source: WormEnrichr library GO Cellular Component 2018
Set type: genes annotated to a Gene Ontology cellular component

Genes (55):
apc-1, apc-10, apc-11, apc-17, apc-2, B0564.6, C48D1.1, C50F2.1, cks-1, cul-1, cul-2, cul-3, cul-4, cul-5, cul-6, dcaf-1, ddb-1, ebax-1, elb-1, elc-1, emb-30, F44E5.2, fbxl-1, fbxl-2, fbxl-3,
fem-1, fsn-1, gadr-2, gadr-3, gadr-4, gadr-5, gadr-6, gfi-3, K05C4.9, kel-8, lrr-1, plrg-1, rbx-1, rbx-2, skpt-1, skr-10, skr-2, spsb-1, spsb-2, such-1, vhl-1, wdr-23, Y39A1A.17, Y53G8AR.8, Y55F3C.9,
Y71G12B.27, Y9C9A.13, zeel-1, zer-1, zyg-11

Gene set: cullin-RING ubiquitin ligase complex (GO:0031461)
